# Nonspecific findings on examination of blood

Organism: Homo sapiens
Source: Enrichr library PheWeb 2019
Set type: genes mapped to variants associated with a trait
Resource: http://pheweb.sph.umich.edu/

Genes (15):
CDH12, C1orf21, TSC22D1, BCL11A, SERPINB7, ADARB2, DUS3L, CSMD1, SERPINB3, GATA3, LHFPL3, SLC22A16, PCDH9, NPAS3, SERP2
